GO term: regulation of muscle system process
Species: Rattus norvegicus
Database: Gene Ontology annotations
Description: Any process that modulates the frequency, rate or extent of a muscle system process, a multicellular organismal process carried out by any of the organs or tissues in a muscle system.
Identifier: GO:0090257
Parent terms: is a regulation of system process
Regulates: regulates muscle system process
Child terms with annotated genes: regulation of muscle contraction (193); regulation of muscle hypertrophy (108); regulation of muscle adaptation (143); regulation of relaxation of muscle (21)
Aspect: biological process
Further genes annotated only to more specific terms: 315
Evidence codes: IBA biological aspect of ancestor; IEA electronic annotation; ISO sequence orthology

Genes annotated directly (5):
- Casq1 (calsequestrin 1): involved in, IEA
- Casq2 (calsequestrin 2): involved in, IEA
- Scn5a (sodium voltage-gated channel alpha subunit 5): involved in, IEA
- Actn3 (actinin alpha 3): involved in, IEA; ISO
- Dmd (dystrophin): involved in, IBA
